AMFONELIC ACID
Homo sapiens, Probes & Drugs

Targets (5):
- TSHR (thyroid stimulating hormone receptor): biochemical pActivity 4.4
- HIF1A (hypoxia inducible factor 1 subunit alpha): biochemical pActivity 4.6
- SLC6A4 (solute carrier family 6 member 4): biochemical pActivity 6.06
- SLC6A3 (solute carrier family 6 member 3): biochemical pActivity 7.58
- SLC6A2 (solute carrier family 6 member 2): biochemical pActivity 7.39
